Set: TG(18:1(9Z)/22:6(4Z,7Z,10Z,13Z,16Z,19Z)/18:4(6Z,9Z,12Z,15Z))
Species: Homo sapiens
Database: Harmonizome dataset HMDB Metabolites of Enzymes
Link: http://www.hmdb.ca/metabolites/HMDB50275
Set type: metabolite
Association: protein-metabolite associations by manual literature curation
Measurement: association by literature curation

Genes (34):
SLC27A1 PNLIPRP1 APOE PNLIPRP2 CPT2 MGLL CPT1A LIPG PNLIP PLB1 LPL CETP PNPLA4 DGAT1 LIPC APOB APOA4 P4HB LIPA MOGAT3 MOGAT1 DGAT2 PNPLA3 CES1 MTTP
LIPE MOGAT2 APOA1 APOA5 CPT1B CEL LIPF CD36 APOC3
